# oral cavity cancer

Organism: Rattus norvegicus
Source: Rat Genome Database disease ontology annotations
Evidence codes: ISO sequence orthology

A gastrointestinal system cancer that is located in the oral cavity.

Genes annotated directly (8):
- Sod3 (superoxide dismutase 3): ISO PMID:23057317
- Gstt1 (glutathione S-transferase theta 1): ISO PMID:14735473; ISO PMID:22594240
- Ada (adenosine deaminase): ISO PMID:16120121
- Cyp2e1 (cytochrome P450, family 2, subfamily e, polypeptide 1): ISO PMID:16721740
- Sox2 (SRY-box transcription factor 2): ameliorates, ISO PMID:30981761
- Gstm1 (glutathione S-transferase mu 1): ISO PMID:17418613; ISO PMID:17461521; ISO PMID:23057317
- Cyp1a1 (cytochrome P450, family 1, subfamily a, polypeptide 1): ISO PMID:17461521
- Chrnb4 (cholinergic receptor nicotinic beta 4 subunit): susceptibility, ISO PMID:24505444

Further genes annotated to more specific terms (133):
- Atm (ATM serine/threonine kinase)
- Cdh1 (cadherin 1)
- Mtus1 (microtubule associated scaffold protein 1)
- Axin1 (axin 1)
- Cers1 (ceramide synthase 1)
- Ttr (transthyretin)
- Ezh2 (enhancer of zeste 2 polycomb repressive complex 2 subunit)
- Ddr1 (discoidin domain receptor tyrosine kinase 1)
- Kdr (kinase insert domain receptor)
- Tet2 (tet methylcytosine dioxygenase 2)
- Bst2 (bone marrow stromal cell antigen 2)
- H2ax (H2A.X variant histone)
- Prdx2 (peroxiredoxin 2)
- Fancf (FA complementation group F)
- Brinp2 (BMP/retinoic acid inducible neural specific 2)
- Mir155 (microRNA 155)
- Fanci (FA complementation group I)
- Gsk3b (glycogen synthase kinase 3 beta)
- Jak3 (Janus kinase 3)
- Il13ra2 (interleukin 13 receptor subunit alpha 2)
- Birc5 (baculoviral IAP repeat-containing 5)
- Cdkn1a (cyclin-dependent kinase inhibitor 1A)
- Birc2 (baculoviral IAP repeat-containing 2)
- Cdc73 (cell division cycle 73)
- Il6 (interleukin 6)
- Hgf (hepatocyte growth factor)
- Slc7a11 (solute carrier family 7 member 11)
- Cbx2 (chromobox 2)
- Rad21 (RAD21 cohesin complex component)
- Fosl1 (FOS like 1, AP-1 transcription factor subunit)
- Slc7a5 (solute carrier family 7 member 5)
- Hp (haptoglobin)
- Barhl2 (BarH-like homeobox 2)
- Bub1b (BUB1 mitotic checkpoint serine/threonine kinase B)
- Il1b (interleukin 1 beta)
- Hes1 (hes family bHLH transcription factor 1)
- Ccr2 (C-C motif chemokine receptor 2)
- Vegfa (vascular endothelial growth factor A)
- Jund (JunD proto-oncogene, AP-1 transcription factor subunit)
- Bcl2l1 (Bcl2-like 1)
- Il2 (interleukin 2)
- Plau (plasminogen activator, urokinase)
- Map2k4 (mitogen activated protein kinase kinase 4)
- Fosl2 (FOS like 2, AP-1 transcription factor subunit)
- Mir31 (microRNA 31)
- Birc3 (baculoviral IAP repeat-containing 3)
- Angpt1 (angiopoietin 1)
- Wnt11 (Wnt family member 11)
- Gja1 (gap junction protein, alpha 1)
- Daxx (death-domain associated protein)
- Nuf2 (NUF2 component of NDC80 kinetochore complex)
- Pten (phosphatase and tensin homolog)
- Serpine1 (serpin family E member 1)
- Tp53 (tumor protein p53)
- Gon4l (gon-4 like)
- Fosb (FosB proto-oncogene, AP-1 transcription factor subunit)
- Fancm (FA complementation group M)
- Ccl2 (C-C motif chemokine ligand 2)
- Skp2 (S-phase kinase associated protein 2)
- Angpt2 (angiopoietin 2)
- Jun (Jun proto-oncogene, AP-1 transcription factor subunit)
- Gstp1 (glutathione S-transferase pi 1)
- Chaf1b (chromatin assembly factor 1 subunit B)
- Ctnnd1 (catenin delta 1)
- Fancc (FA complementation group C)
- Slc1a5 (solute carrier family 1 member 5)
- Tert (telomerase reverse transcriptase)
- Rela (RELA proto-oncogene, NF-kB subunit)
- Gapdh (glyceraldehyde-3-phosphate dehydrogenase)
- Bcl2 (BCL2, apoptosis regulator)
- Erbb2 (erb-b2 receptor tyrosine kinase 2)
- Fancl (FA complementation group L)
- Cyp24a1 (cytochrome P450, family 24, subfamily a, polypeptide 1)
- Junb (JunB proto-oncogene, AP-1 transcription factor subunit)
- Adipoq (adiponectin, C1Q and collagen domain containing)
- Dnmt3b (DNA methyltransferase 3 beta)
- Ptgs1 (prostaglandin-endoperoxide synthase 1)
- Abl1 (ABL proto-oncogene 1, non-receptor tyrosine kinase)
- Clptm1l (CLPTM1-like)
- Ifng (interferon gamma)
- Dock6 (dedicator of cytokinesis 6)
- Mmp9 (matrix metallopeptidase 9)
- Fos (Fos proto-oncogene, AP-1 transcription factor subunit)
- Slc3a2 (solute carrier family 3 member 2)
- Fgfr4 (fibroblast growth factor receptor 4)
- Aldh1a1 (aldehyde dehydrogenase 1 family, member A1)
- Atp6v1c1 (ATPase H+ transporting V1 subunit C1)
- Uchl1 (ubiquitin C-terminal hydrolase L1)
- Il10 (interleukin 10)
- Met (MET proto-oncogene, receptor tyrosine kinase)
- Mir221 (microRNA 221)
- Egfr (epidermal growth factor receptor)
- Tnf (tumor necrosis factor)
- Mir20a (microRNA 20a)
- Arpc1b (actin related protein 2/3 complex, subunit 1B)
- Fancg (FA complementation group G)
- Erbb4 (erb-b2 receptor tyrosine kinase 4)
- Plcg1 (phospholipase C, gamma 1)
- Agap2 (ArfGAP with GTPase domain, ankyrin repeat and PH domain 2)
- Ptpn13 (protein tyrosine phosphatase, non-receptor type 13)
- Notch1 (notch receptor 1)
- Pecam1 (platelet and endothelial cell adhesion molecule 1)
- Il1rl1 (interleukin 1 receptor-like 1)
- Azgp1 (alpha-2-glycoprotein 1, zinc-binding)
- Ccnd1 (cyclin D1)
- Pik3r1 (phosphoinositide-3-kinase regulatory subunit 1)
- Ca12 (carbonic anhydrase 12)
- Fubp1 (far upstream element binding protein 1)
- Gpx4 (glutathione peroxidase 4)
- Camk2n1 (calcium/calmodulin-dependent protein kinase II inhibitor 1)
- Ddr2 (discoidin domain receptor tyrosine kinase 2)
- Kmt2d (lysine methyltransferase 2D)
- Ptgis (prostaglandin I2 synthase)
- Mthfr (methylenetetrahydrofolate reductase)
- Mcph1 (microcephalin 1)
- Btk (Bruton tyrosine kinase)
- Naip6 (NLR family, apoptosis inhibitory protein 6)
- Mir187 (microRNA 187)
- Mir222 (microRNA 222)
- Fat1 (FAT atypical cadherin 1)
- Fancb (FA complementation group B)
- Gpx1 (glutathione peroxidase 1)
- Cav2 (caveolin 2)
- Brinp3 (BMP/retinoic acid inducible neural specific 3)
- Bhlhe41 (basic helix-loop-helix family, member e41)
- Fgfr3 (fibroblast growth factor receptor 3)
- Flt3 (Fms related receptor tyrosine kinase 3)
- Il33 (interleukin 33)
- Efnb2 (ephrin B2)
- Arid2 (AT-rich interaction domain 2)
- Erbb3 (erb-b2 receptor tyrosine kinase 3)
- Calr (calreticulin)
- Axin2 (axin 2)

Identifier: DOID:8618
Synonyms: malignant neoplasm of floor of mouth
Parent terms: is a gastrointestinal system cancer; is a Mouth Neoplasms
Child terms with annotated genes: oral cavity carcinoma in situ (1); oral squamous cell carcinoma (101); lip cancer (1); tongue cancer (46); salivary gland cancer (7)
